Bacillus cereus Q1: curated Gene Ontology annotations
Source: UniProt-GOA
Evidence codes: EXP inferred from experiment; ISS sequence or structural similarity

extracellular region (cellular component, GO:0005576)
- colQ1 (Collagenase ColQ1): located in, EXP PMID:33603127

glycerol kinase activity (molecular function, GO:0004370)
- glpK (Glycerol kinase): enables, ISS

metalloendopeptidase activity (molecular function, GO:0004222)
- colQ1: enables, EXP PMID:33603127

glycerol metabolic process (biological process, GO:0006071)
- glpK: involved in, ISS
